Kv4.2-KChIP2 channel complex
Sus scrofa, Gene Ontology annotations

A voltage-gated potassium channel complex that contains the Kv channel interacting protein KChIP2 associated with the channel via interaction with the Kv alpha subunit 4.2.

Identifier: GO:0071193
Parent terms: is a voltage-gated potassium channel complex
Aspect: cellular component
Evidence codes: IEA electronic annotation

Genes annotated directly (1):
- KCND2 (potassium voltage-gated channel subfamily D member 2): part of, IEA
